chr4q31
Homo sapiens, MSigDB 2026.2.Hs, positional gene sets

Ensembl 116 genes in cytogenetic band chr4q31

Exact source: Ensembl 116 human gene annotation on the GRCh38.p14 reference chromosomes only.

Members (175):
RNF175 NAA15 LSM6 RPS3A GYPA SNORD73A MGARP RNU7-194P DCHS2-AS1 TBC1D9-AS1 USP38 MIR7849 AK4P6 MAB21L2 SMAD1-AS2 ABCE1 SETD7 GYPB LINC02430 PPP1R14BP3 SCOC RN7SKP253 SMAD1-AS1 WDR77P1 TRIM2
GTF2F2P1 ENSG00000250406 GUSBP5 GATB-AS1 ANXA2P1 RN7SL254P SMAD1 ENSG00000308479 RNU6-1214P RNU6-1285P RNU6-531P LSM3P4 RN7SKP237 RNA5SP165 GYPE ELF2-DT TMEM154 SLC10A7 ZNF827 MMAA KRT18P51 RNF150 MGST2 RN7SL382P INPP4B
NR3C2 INPP4B-AS1 OTUD4 RPL5P13 ASS1P8 RNA5SP169 RN7SKP235 NDUFB4P9 RAB33B-AS1 UCP1 MAML3-AS1 EDNRA QKILA TMEM131L RTN3P1 RN7SKP35 POU4F2 RNU6-506P RPSAP36 RNY1P14 NDUFC1 RN7SL152P SMARCA5 MAML3-AS2 ELF2
RAB33B TNRC18P1 MGAT4D USP38-DT FBXW7-AS1 TMEM184C-DT MAML3 TLR2P1 TMEM184C LINC03074 LINC02266 ATP5MGP4 C4orf51 TTC29 NCOA4P3 LINC02432 RPS3AP18 AKIRIN2P1 LINC02507 TBC1D9 ENSG00000239005 MIR548G LINC02355 FBXW7 MIR3140
RNU6-1196P RNU6-1074P RPL31P26 MIR4453HG FGB LINC02276 FHIP1A ELMOD2 PRMT5P1 LRBA NSA2P6 ZBTB8OSP1 ENSG00000249818 H3P16 RNA5SP166 RPL14P3 NMNAT1P4 DCLK2 GATB SCOC-AS1 RPS23P4 HHIP RNU6-1230P MND1 HHIP-AS1
RN7SL446P MIR3139 FGA RNA5SP168 RNA5SP167 GAB1 RNU1-44P NOAZFP SMARCA5-AS1 SH3D19-AS1 LINC01095 TMEM154-AS2 LINC02273 RN7SL419P WDR45P1 PLRG1 REELD1 FHDC1-AS1 RNU7-197P TTC29-AS1 PRMT9 ENSG00000305695 DCHS2 SNORD73B SH3D19
PSME3IP1P1 ARHGAP10 FHDC1 SLC10A7-AS1 ARFIP1 NR3C2-DT RNU6-1282P SFRP2 IL15 MIR4799 IQCM FREM3 RN7SL311P FTH1P24 LRBA-AS1 TIGD4 ENSG00000286896 CLGN FHIP1A-DT NOCT MIR4453 TLR2 HSPD1P5 ANAPC10 PRSS48
